sacral agenesis-abnormal ossification of the vertebral bodies-persistent notochordal canal syndrome
Homo sapiens, GenCC gene-disease validity submissions

Identifier: MONDO:0014314

Genes (1):
- TBXT (T-box transcription factor T): supportive (autosomal recessive, Orphanet) PMID:24253444; limited (autosomal recessive, PanelApp Australia) PMID:24253444 PMID:28116192
